# MP_DECREASED_CARDIAC_OUTPUT

Organism: Mus musculus
Source: MSigDB 2026.2.Mm, Mammalian Phenotype Ontology

reduction in the blood volume pumped by each ventricle per minute

Members (38):
- Sdc2 (syndecan 2)
- Ap4e1 (adaptor-related protein complex AP-4, epsilon 1)
- Nrg1 (neuregulin 1)
- Asxl3 (ASXL transcriptional regulator 3)
- Hcn1 (hyperpolarization activated cyclic nucleotide gated potassium channel 1)
- Nppa (natriuretic peptide type A)
- Tnf (tumor necrosis factor)
- Zdhhc16 (zinc finger, DHHC domain containing 16)
- Alpk3 (alpha-kinase 3)
- Arsb (arylsulfatase B)
- Rxra (retinoid X receptor alpha)
- Ppargc1a (peroxisome proliferative activated receptor, gamma, coactivator 1 alpha)
- Mapk1 (mitogen-activated protein kinase 1)
- Synm (synemin, intermediate filament protein)
- Nr1d1 (nuclear receptor subfamily 1, group D, member 1)
- Pdlim3 (PDZ and LIM domain 3)
- Trp53bp1 (transformation related protein 53 binding protein 1)
- Adamtsl2 (ADAMTS-like 2)
- Aars1 (alanyl-tRNA synthetase 1)
- Lepr (leptin receptor)
- Hadha (hydroxyacyl-CoA dehydrogenase trifunctional multienzyme complex subunit alpha)
- Mrgprd (MAS-related GPR, member D)
- Col11a2 (collagen, type XI, alpha 2)
- Klk1 (kallikrein 1)
- Mdc1 (mediator of DNA damage checkpoint 1)
- Lrig3 (leucine-rich repeats and immunoglobulin-like domains 3)
- Ddah1 (dimethylarginine dimethylaminohydrolase 1)
- Prkg1 (protein kinase, cGMP-dependent, type I)
- Myh6 (myosin, heavy polypeptide 6, cardiac muscle, alpha)
- Platr4 (pluripotency associated transcript 4)
- Golt1b (golgi transport 1B)
- Cela2a (chymotrypsin-like elastase family, member 2A)
- Tph1 (tryptophan hydroxylase 1)
- Ecsit (ECSIT signalling integrator)
- Ppp1r13l (protein phosphatase 1, regulatory subunit 13 like)
- Idua (iduronidase, alpha-L)
- Gjc1 (gap junction protein, gamma 1)
- Dmd (dystrophin, muscular dystrophy)

Exact source: MP:0003393
